GO term: L-isoleucine transmembrane transporter activity
Species: Candida dubliniensis CD36
Database: Gene Ontology annotations
Description: Enables the transfer of L-isoleucine from one side of a membrane to the other. L-isoleucine is (2R*,3R*)-2-amino-3-methylpentanoic acid.
Identifier: GO:0015188
Parent terms: is a neutral L-amino acid transmembrane transporter activity; is a L-amino acid transmembrane transporter activity; is a branched-chain amino acid transmembrane transporter activity
Aspect: molecular function
Evidence codes: IEA electronic annotation

Genes annotated directly (1):
- CD36_43440 (uncharacterized protein): enables, IEA
